Premature Birth
Homo sapiens, Harmonizome dataset CTD Gene-Disease Associations

The birth of a baby of less than 37 weeks of gestational age. (Human Phenotype Ontology, HP_0001622)

Link: http://ctdbase.org/detail.go?type=disease&acc=MESH:D047928
Set type: disease
Association: gene-disease associations by manual literature curation
Measurement: association by literature curation

Genes (1586):
EDN1 MMP9 MBL2 LTF IL6 TNF IL1B CCL2 ICAM1 VCAM1 IFNG SELP NOS3 CAT JUN SOD2 RELA MAPK1 NFE2L2 CXCL10 GSR GCLM GSTT1 NOS2 FAS
IL1A SOD1 SPP1 DUSP1 HSPA1A FOSL1 PTGS2 MAPK8 AKT1 HMOX1 CCL3 IL12B FOS GCLC CASP3 IL10 CXCL5 TLR4 TGFB3 GJA1 STAT1 ADIPOQ LCN2 NQO1 PPARG
NFKBIZ NFKBIA TGFB1 NFKB1 MAPK3 PDGFRB S100A8 VEGFA CCND1 IL18 DDIT3 GPX3 CXCL2 TIMP1 CEBPB TP53 MMP2 BDKRB1 F3 KLF4 GADD45A CTSB BAX CDH1 MMP3
BID CYP1A1 CXCL8 GSTM1 PLA2G7 CSF2 EGR1 IGFBP3 SELL GSTP1 LDLR BCL2 PRKCA CRP ERBIN THBS1 CCN2 SCD IL11 TLR2 SLC7A11 ABCC3 EGFR MGST1 IL4
BAG3 PPP1R15A TFRC MAOA NCF1 MMP13 ELF3 XBP1 S100A4 TNFSF10 IGFBP1 COL1A1 BHLHE40 ATF4 ATF2 TNFRSF1B RB1 C3 SCARB1 MYC PCNA HSP90AA1 DNAJB1 INHBA CD86
SFTPD CASP4 IL13 PLAU STAT3 AQP3 FN1 NR4A1 MT2A BDNF S100A9 CYP2E1 RND3 PGR CALCA CCL5 MARCKSL1 AGT FSHB VWF TCF4 GSK3B CTNNB1 CXCL1 LEP
EPHX2 JUNB PLAT GDF15 ANXA5 BAD PECAM1 APOE IFNB1 TXN XDH CLU FGF2 CFLAR DUSP5 CALM1 PHGDH GSTO1 CYP1B1 HSPA1B ME1 NCF2 SLC23A2 FABP3 TAC1
TNFAIP6 SERPINB2 SAA3P BCL2L1 AIF1 CAV1 SLC7A2 CD14 CD44 SERPINE1 IGF1R GSTA2 TSC22D3 PDGFRA NINJ1 HPGD IL2 ATF3 DIO2 MAPK14 EFNB2 DLG5 CKS1B F2R MMP14
FGF13 FKBP5 F2RL1 MUC1 CASP9 CDKN1A CASP8 PDGFA TNFRSF1A YWHAE JUND REL IFIT3 WNT5A NGF MAP2K1 BNIP3 AKAP12 MMP1 AR GRIN1 GLUL CASP6 MAOB TIMP3
RAD51 ITGB1 DHRS3 ISG15 PTK2 GBP2 CYBB NPPA LITAF IFIT1 CDKN1B FASLG DUSP6 ITGA1 EREG CXCL3 AHR CRH TIPARP ANGPTL4 IRS1 KRT15 PTPRG BNIP3L ITGAM
SRXN1 HSPA5 PPARGC1A MMP7 ADAMTS1 CAPN2 COL3A1 CD55 GJB2 PLCG1 ABCG2 EDNRB CDK4 TH PPBP GSTA1 HSPB1 THBD SOCS2 IL1R2 DICER1 CYCS SGK1 IKBKB CXCR4
CCNE1 PSAT1 MYD88 CX3CL1 CH25H FZD7 TCF25 CYP17A1 IL12A HMGCS1 STAT5B MMP8 ACTB SPRR2A WFDC2 SPON1 IGFBP2 SIRPA SLCO2A1 CTSD AKR1C3 HDAC1 CCT2 CYP1A2 MPO
LIF IGF1 G0S2 PLIN2 CAMK4 CP CFI JUP ZBTB16 CASP1 ALB IFRD1 ARG2 CITED2 DNAJB9 CCL17 CCL22 MDK PPARA FGA CKMT2 CREB1 SLC40A1 ABCC1 GRIN2A
CCL11 SPRR2B GOT1 RAB15 PDZK1 TNFRSF12A CYB5A KDR SFRP2 GRIA2 WARS1 HMGB1 PRLR ACTG2 SLC2A3 EPHA7 TK1 APCS HMGCS2 FOSB SERPINA3 BMP4 GSTM2 AHRR C1QA
CFH MAP2K4 SLC3A2 IRF1 COPE TJP1 BCL3 NEDD4L NR2F2 TFPI CXCL14 EDNRA HSPA8 ECE1 HMOX2 SLPI LGALS3 PSMB5 CCL20 HBEGF SOCS1 FGF9 CYP11A1 PTEN PF4
IKBKG HSD11B1 PDGFB ARG1 HSPH1 DNAJB2 FAM20C PLA2G4A CHRNA4 PRKCE PRKCB TIMP4 CTNND2 DLG4 EGR3 MYH6 TNFRSF11B HSD11B2 GPX2 MUC5AC MAFB VCL ANXA2 NPTX2 FGFBP1
CCNB1 CYBA ADM CKM RAC1 MTHFD2 IRF7 TGFA CHUK CSF2RA TAX1BP1 TBX21 PTPRCAP NRIP1 ATP5F1A CSTB LBP NRF1 AGER ALDH6A1 MDM2 CTSK EIF5 FKBP4 RGS4
NCALD NFKB2 MYB SLC1A3 ANXA1 CCND3 FASN EFNA1 MARCO CALCRL MMP11 STXBP1 FAM107A GAL INSIG1 IL1RN BCL6 TFAM LHB GNB2 PFKFB3 GRIA1 NEXN RHOBTB1 PRKCZ
TACR1 TGFB2 PLA2G2C GALNT4 PFN1 PIGR ACP3 SRPX STC2 ACTA2 SOCS3 TUBA1A MME PTGS1 OAS1 MAPK9 ATF6 ALDOC CRYAB FOSL2 ATG2B SFTPA1 GNA12 DKK1 IL33R
AKR1C2 PLAUR GSTT2 CLCA1 TRIB3 KRAS NFIL3 SAT1 EPHX1 GSTM3 ARRB1 EIF2S2 IL6ST IDH1 JAG1 BLNK EFTUD2 CDK2 ID2 ECH1 MARCKS OLFM1 TACSTD2 IQGAP2 PPP2R2B
PTP4A1 TF DNAJB4 SLC7A5 GAP43 SKAP2 CCPG1 DDIT4 MCM5 TIMP2 UCP2 DNAJA1 MYH7 PIM1 PMEPA1 FCGR2A GZMA UGT1A1 FADD SQSTM1 PHB1 PPIB CCL19 SLC7A7 STEAP4
LRG1 COL1A2 ACVR1B ANXA3 AKR1C1 FCER1G LY96 HSF1 GHR MAP4K4 ATP1A1 PER3 PRKCD BASP1 SLC5A3 CDK1 FADS2 GFAP FGB CD80 ENPP2 CKB ALDH5A1 BCAR3 CDK5
ABCC4 YWHAQ MRAS RPS27L NOS1 MAP4K2 SEMA4G CBFA2T3 NAT1 PDPK1 RAF1 B2M UGT1A8 ADRB2 CD8A TRAF6 PTN NRP1 PRDX6 UBE2C SLC10A1 MCM6 COMT ABCA1 BIRC3
VIPR2 ADORA3 LOXL2 PVALB AURKA EIF2AK3 SLC22A1 EEF2 HSP90AB1 EDN3 OXTR IVNS1ABP CDKN1C TBC1D15 PPP2R2C IDI1 CLSTN2 CIDEC PRMT1 GCH1 ITGB2 MELK BACH1 SLC5A1 ALAS1
SLC16A1 GNAS TNFRSF21 GRB10 TC2N CDH16 LGALS3BP GPSM1 CTSL MKI67 CTH SLC2A1 SOD3 FDFT1 PSMB3 GUCY1B1 SQLE TICAM1 FBLN1 HOXA10 CD36 SPRR2E CALB1 CLIC4 MYH10
CCL7 ADORA2B PRNP G6PC1 PEBP1 STC1 MX1 MAL HNF1A EPHA3 NR2C2 CD5 REG3G ESR1 PTGER2 CAMK2B EBP CASP2 PDAP1 ABCC2 SCD5 BMAL1 SLC39A14 IL7R TGFBR2
HRAS ATP2A2 ITGA2 MFGE8 NHERF1 ZFP36L1 CD47 CPSF6 DNAJC7 SPRR2G LDHA IL24 ABCB1 HSPA1L OSGIN1 NR5A2 APOD ALDH1A3 GSTK1 UBR4 PCDH18 ODC1 LYN BCAT1 GUCY1A1
STAR RHOA APEX1 ARNT CSF1R PJA2 ADIPOR2 UBD DBP CEACAM1 EGLN3 FABP1 ACTN2 FAF1 GABRA5 DEPTOR SEMA4D ETS2 ALCAM VCAN ID1 F7 IER3 NDRG2 THOP1
MLPH RRM2 CCN1 TGIF1 IGF2 CSF3 CCNB2 CAPN1 ACTA1 RPSA FAAH HCRT HLA-DMA JCHAIN SLC44A4 EIF4G3 SYVN1 PROS1 BEND6 ITGA6 PRC1 NPY CCNA2 RETN ACP5
LTA CYP2B6 HSP90B1 ERRFI1 SESN1 CD74 TUBB4B LMNB2 PAFAH1B3 ASRGL1 ALPL NEDD9 CFL1 SELE AREG TXNRD1 HSPB8 TUBB3 NUPR1 SNCA GCNT3 EPHA4 FGR TMED9 REV3L
TBK1 FCGRT ZMYND8 PIM3 FBXO32 ANXA4 UGCG PDIA4 TTR CFB NME1 NTS CPM NPAS2 EPHB2 SLC23A1 KCNB1 DEPDC1B DAD1 BCL11A RAN UHRF1 CENPF HERPUD1 PLCB1
HGF SELENBP1 DEFB1 S1PR2 BTG2 SP1 UGDH AKT2 NR1D1 CD68 TPM3 CPT1B ABCC5 ERBB3 TAP2 DLX5 MAPKAPK3 KIF4A ARHGEF2 CDC14B PPP1R2 UGT1A6 ADAMTS9 LAMA4 GAS6
PMAIP1 EZR TGFBI ADCY6 CRHR2 FANCC DNAJB11 SARS1 CXCL16 IL17A IRS2 LDHB FABP4 CLDN1 SLK CTPS1 GNAO1 SERP1 PLEC ST3GAL6 BCAP31 PLCH1 P4HB NCOA2 PER2
NUSAP1 BUB1 SLC12A1 SLC6A12 SLC47A1 FXYD3 GABARAPL1 ARAF CYP39A1 TNFRSF10B MAP2K6 CD38 PDYN TANK KCTD12 B4GALT1 FZD5 ATXN3 NR3C2 SLC26A4 ITGB3 ENO2 FST CXCL9 ATP1B1
NACC1 ACKR2 CYP19A1 PPP3CB ADRA2C SLC7A8 CD151 NRTN KRT19 BUB1B F2 CAVIN2 TNFSF4 CA2 PTGFR FGL1 NPPC SERPINI1 LSR KIF20A LIMA1 DHCR24 TLR7 SLC11A2 DDC
TSPO TNC UNG CEBPA SCGB1A1 SLC22A9 ADCY5 TMEM37 SIAH2 EFHD1 TSKU ATP5F1E UBE2B TJP2 CCT6A NPR1 IRF6 CCR3 ACLY THRSP UGT1A3 TYROBP MT1A NUBP2 EPHA8
POFUT1 ENC1 EVI2A GAB1 RORC FXYD5 HSPD1 EPAS1 SIRT1 CCL4 UGT1A10 SMAD2 NTRK2 PLAAT3 CARTPT PLA2G6 LRP8 HSD17B11 COTL1 MFAP4 BMF ABCC9 NCOA1 CREM HMGB2
GAD1 GSN GRIP1 LEFTY2 THSD4 PSMB6 GARS1 TFAP2A FSCN1 CD4 GLI1 CDC6 ALDOA SRC ARPC1B TNFRSF25 RPA2 GPRC5A CBL DUSP8 STAT4 GSTA3 SPRR1A CLDN7 NOX4
PTGR1 NR3C1 MSMO1 DHCR7 BPIFA1 MAP3K7 TTPA BCL2L15 MKNK2 IFI27 CLDN5 VTCN1 SF3A1 FDPS PAX5 LMNA THRA EIF2S1 NFKBIE CDCA7 CRISPLD2 NPY1R HSD17B6 QSOX1 CSNK2A2
EIF1 RPS6KA5 IRAK2 LAPTM5 HSPE1 CDH2 PHLDA1 DNAJA2 ENPEP NR1I2 IDE INHA ALDH1L1 DMBT1 AGR2 TOP2B FBN2 LIPA CFTR TMEM252 MBP GRIN2B PTTG1 FMO1 PINX1
LPAR3 CCDC28A PRAME TMEM120A ARPC3 GLDC CHRNA5 H19 PSMB10 PCDH7 FGFR1 CACNA1C KCNJ8 SRGN SULT1A1 IL5 TOP2A AQP1 PSMA5 PDLIM1 MRC1 BSG ATP1B3 NME2 PDIA3
CYBRD1 CALM3 CAST TMC7 CNN3 PSMD12 ENTPD5 CDH13 RAB40C PRKACB CEP55 GNRHR CNN1 LAMC1 KATNB1 DISP2 COQ6 TPM1 FMN1 BMP2 NAT2 FOXO3 VIM SERPINB5 ERCC5
PSMD1 PLS3 AKR1C4 ENPP1 IRF9 SLC39A4 AVP IL1R1 EGR2 ROCK2 MYLIP ANXA6 EIF2AK2 ANKH TUBB2B GADD45G IGFBP5 PTGR2 APP UBAP2L SREBF1 MIF DYNLL1 H3-3B RPS6KA1
KIF20B IFITM1 CSRP2 SMC2 CD24 GREB1 CREBBP XIAP RGS5 CTSH PTGIS PDE4DIP CCN5 RPS19 POLD1 HAND2 ALDH1A1 CAMSAP2 NPRL3 TSG101 CD19 DYNC1I1 RPL29 TMEM106A TST
CXCL11 CEBPD HSPA9 PSMA1 SLC16A6 PSMC4 TLR3 GTSE1 TBXAS1 NPR3 TOB1 CALR MAFF NR5A1 CRHBP HSD17B3 DCLK1 GNB1 LMCD1 GRPR SLC16A3 CILP IL7 TFF3 SPAG5
TNFSF11 ANXA9 TNFAIP3 TMEM41B CMKLR1 MAPKAPK5 PPM1M IGF2R PSMB8 SHH TCP1 AKAP9 ELOVL5 PGF GATA2 LPL PKM STMN1 PSMB1 PSMA2 PSMA4 CYP27B1 NRAS NCOA3 CRABP2
FOXA2 UBASH3B HCN2 CDC20 USP53 PNPT1 PSMB4 RSAD2 CPE NDC80 LPAR1 NCAPG KRT18 ID3 GUCY2GP TGM1 TNFSF9 SFTPB GK2 ARF5 ZNF775 HOXA11 TMED7 JAK2 TP53INP2
LDB2 ADAP2 IGSF8 RAB38 GSTZ1 STAT6 IL33 TFPI2 TEK INHBB GADD45B TGM2 NPPB CCNG1 TACC3 ID4 KEAP1 BCL2L11 GH1 ACSL1 MIR21 ASNS MGST2 MXD1 RUNX1
DLGAP5 HBP1 ALAS2 GRIA3 BMP6 MYOM1 TNNI3 STK25 IFNGR1 SLC1A4 ZFPM2 CLIC6 FXYD4 PCGF5 ANKRD22 SLC9A2 PARK7 PPP1R12A MAPK10 KRT8 NR1I3 CDCA8 PLOD2 SORD ARHGDIA
COL6A3 RIN1 B4GALT5 SIL1 HMGCR MIP PAN2 BEX4 RAPGEF6 DNAJC15 SSR4 NRM MMP17 CLCN7 DBNL MED14 AP1B1 CTSA SLC6A11 ACOX1 HBG1 ENO3 SC5D PHLDA2 AFP
MAP3K8 PTGER3 NR1D2 DAB2 SPC25 VASP PREB HDAC7 PDCD10 ACAD11 RAB24 DET1 CUL4B RYR3 HLA-DRA SYT4 ADCY1 LIN7B RASGRP2 CBX6 BRCA1 CDCA3 ANPEP ECT2 SELENOS
ABCB11 DRD1 KLRB1 EPHA6 WFDC12 CISH OLR1 EZH2 LAMC2 VNN1 NDRG1 SLC6A14 LILRB4 ADCY8 AQP4 C1QB CDX2 POLR2F WNT4 CLEC4D PEG10 RORB SLC24A3 NMB NEB
CMTM7 DUSP4 CNR1 SYP CANX ZEB1 FPR1 SLC31A1 CD40LG MGST3 NT5E ERP44 TMEM171 NOD1 RAB12 RACGAP1 PROM1 ITGAE SCX S100A14 PRICKLE2 GOLGA2 PLCD4 P2RY14 LHFPL2
TTLL12 HLA-E C4BPA CD3E GNG12 TMTC1 MEOX1 TFF1 ENO1 SLC29A1 FOLR1 LHCGR LCAT STAT5A NREP PER1 ASPM E2F8 CYP2C9 ERBB2 E2F1 PIR TACR3 MAP1A KPNA2
IGFBP6 KIF23 MAF AP2B1 PLOD1 UIMC1 NRIP3 STAMBPL1 PADI2 STX6 RNF144B HTR1B CFD FBN1 MAD2L1 SFN GATM MVD CHEK1 PARP1 MT-ATP8 POMC CACTIN GLRX PBK
F10 CCNF NALF1 PCDH9 ACIN1 QPRT ITPK1 GOLM1 ZNF142 GPT SAA4 ACTG1 TKT HMMR NEFM HDC GPAM CCR5 PYCARD DGAT2 BCL2L13 SUV39H1 PEX2 KAT6B RPN1
ALG2 TCF21 PPFIBP2 RCN3 CACNB3 HPCAL4 GAS2L3 FZD6 RNF145 LFNG EHD2 WEE1 AMPH MYH14 ACE ASS1 CPA1 SLC1A6 HLA-DQB1 ADCY2 GDI1 HIF3A UBR2 MPRIP TLR9
PGLYRP1 ARC CDH22 SULT1E1 CD83 GALR2 CA8 FMOD MUC4 RPS6KB1 SP5 HOMER2 FRK KCND3 NFKBIB PTGER4 XRCC1 SPHK1 BDKRB2 KLF5 SFRP4 ACVR1 GNAZ NELL2 EIF4E
MR1 PIK3R2 TREM2 NEO1 GIPC1 PRTN3 GRIA4 RNASET2 CNDP2 LMO4 ALDH2 HAMP SLC22A7 CBS IGFBP4 DNMT3B ACAA2 GSTM5 ZFHX2 COX8BP GPNMB TIRAP ALPP ATP7B REV1
GABPA PLPP3 RPL21 CDK16 MPDZ NDUFA13 HSPB7 PBX2 MYO1D CD200 DHX58 MLLT3 RPS16 MTCH2 IFI35 ABHD1 SATB1 BIRC5 CASP7 GDNF PPP1R1B COL4A1 CKS2 SCG2 KIT
DEDD2 FERMT2 SH3GLB1 WNT7A ZFPM1 PGAP2 DUSP16 NMI ZFHX3 GSTA4 CHRNA1 PCP4 DPT KRT4 GRIK2 NCF4 UBTF CYP46A1 SEMA3B PARVA MYLK EEF1A1 RBP1 SLC30A1 CYP4A11
CREBRF PLD3 KPNA3 REEP5 FOXJ1 BACH2 ESPN MEF2D DNM2 USP7 CTSZ TMED5 PPFIBP1 VDAC1 MMP12 GNRH1 ERN1 CSF1 PRKAA1 TRPV1 MT-CO1 SCNN1A PDCD4 UCHL1 SLC22A3
PIANP EMC10 RXRA GCGR RAP1GAP VIPR1 COX15 RNF168 COL14A1 DCN BAIAP2 TDRD7 KCNJ5 FILIP1L RBM14 BCKDHA LY6D CYP51A1 ALDH3A1 LRP4 GPI EHD1 CD276 RET PTGES
ATP5F1B TUBA1C CSRNP1 PLA2G1B MSI2 CDC45 MCCC2 MAL2 ELF1 CYP3A4 NNAT
